Organism: Homo sapiens
Source: Harmonizome dataset CM4AI U2OS Cell Map Protein Localization Assemblies
Set type: biological term
Association: protein-biological term associations from integrated AP-MS interactions and IF imaging
Measurement: association by data aggregation

Genes (10):
BORCS6 ITPA LAMTOR1 LAMTOR2 LAMTOR4 LAMTOR5 NUDT3 RRAGB RRAGC SLC38A9

Gene set: Rag-Ragulator complex
